Organism: Xenopus laevis
Source: Alliance of Genome Resources disease annotations
Evidence codes: IEA electronic annotation

Associated genes (2):
- mycn.L (MYCN proto-oncogene, bHLH transcription factor L homeolog): implicated via orthology, IEA based on MYCN (Hsa)
- mycn.S (MYCN proto-oncogene, bHLH transcription factor S homeolog): implicated via orthology, IEA based on MYCN (Hsa)

Disease: Feingold syndrome
A syndrome characterized by variable combinations of microcephaly, limb malformations, esophageal and duodenal atresias, and learning disability/mental retardation.
Identifier: DOID:0060464
Synonyms: Brunner Winter syndrome; digital anomalies with short palpebral fissures and atresia of esophagus or duodenum; FGLDS; microcephaly and digital abnormalities with normal intelligence; microcephaly-digital anomalies-normal intelligence syndrome; Microcephaly, Mental Retardation, and Tracheoesophageal Fistula Syndrome
Parent terms: is a autosomal dominant disease; is a intellectual disability; is a microcephaly; is a syndrome; is a Congenital Limb Deformities; is a Tracheoesophageal Fistula
